cell chemotaxis (GO:0060326)
Danio rerio, FishEnrichr library GO Biological Process 2018

Set type: genes annotated to a Gene Ontology biological process

Genes (30):
- xcr1a.1 (chemokine (C motif) receptor 1a, duplicate 1)
- cxcl12b (C-X-C motif chemokine ligand 12b)
- ccr9b (C-C motif chemokine receptor 9b)
- si:ch73-160i9
- ccr11
- xcr1b
- ccr12b
- cxcr5 (chemokine (C-X-C motif) receptor 5)
- ccr12a (chemokine (C-C motif) receptor 12a)
- ccr8
- rab13 (RAB13, member RAS oncogene family)
- ackr3a (atypical chemokine receptor 3a)
- ackr4b (atypical chemokine receptor 4b)
- cxcr3
- cxcr4a (C-X-C motif chemokine receptor 4a)
- ora5 (olfactory receptor class A related 5)
- cxcr4b (C-X-C motif chemokine receptor 4b)
- LOC101887081 (atypical chemokine receptor 2)
- ackr4a (atypical chemokine receptor 4a)
- cxcr2 (C-X-C motif chemokine receptor 2)
- cmklr1 (chemokine-like receptor 1)
- rxfp3 (relaxin family peptide receptor 3)
- ackr3b (atypical chemokine receptor 3b)
- ccr10 (C-C motif chemokine receptor 10)
- ccr6b (C-C motif chemokine receptor 6b)
- ccr6a (C-C motif chemokine receptor 6a)
- ccr7 (C-C motif chemokine receptor 7)
- ccr9a (C-C motif chemokine receptor 9a)
- cabz01093075
- saa (serum amyloid A)
